# Neurog2 (neurogenin 2) (part 2 of 3)

Organism: Mus musculus
Source: TFLink, small- and large-scale evidence

Targets, continued:
Il4ra Rassf7 Map7d2 Fam151b Fancc Fdx1 Acadm Chst12 Pcm1 Grm6 Hax1 Mrpl27 Plekha2 Ms4a13 Rpl22l1 Kbtbd3 St14 Tuba4a Faf1 Hoxd8 Acer3 Tdrd5 Apln Zfp354a Apol7a
4921504E06Rik Slc44a1 Zfp874a Sbk1 Nacc2 Fhl4 Il23a Sin3a Xxylt1 Prdx1 Sos2 Stt3b Slc38a2 Cspg5 Prkg1 Syt5 Krit1 Mest Mtmr14 Dop1b C1qbp Abt1 Gnptab Cenph Rasl10b
Rps26 Gm10406 Tmsb10 Sox14 Unc13c P2ry2 Lrrc4c Ntm Snip1 Dnajc7 Nr4a3 Rnf41 Cldn9 Mixl1 Zc3h13 Otx1 Vps41 Scyl2 Cdk15 Sult2b1 Vsir Galp Ramp2 Ubxn2a Polr1g
Bspry Vmn2r57 Trmt1 Acsf2 Eif5a Mrpl20 Ano5 Myl6b Tmem167 Nap1l5 Imp4 Pld2 Ankrd26 Exoc3l4 Fnbp1l Slc39a14 Bmf Thtpa Men1 Neil3 Pigf Tsc22d2 Hacl1 H2bc1 Ddx55
Pdgfd Ints3 Tlk1 Ddx39b Mobp Irf1 Glce Ptbp2 Sash1 Gstm4 Traj42 Rnf220 Uxs1 Zfp871 Chek2 Ccnb1 Arl10 Plekhm3 Hcn4 Ano10 Dock7 Psme4 Uchl5 Slc35g2 Zfp41
Arhgap20 Chst11 Shisa9 Spag16 Aldh16a1 Morc1 Serf1 Chrd Klb Hepacam2 Syne3 Cmip Tm6sf1 Mrpl54 Stkld1 Kcnt2 Ccdc28b Cd300c Scrt2 Igfbp2 Scai Pcolce Ifrd1 Kctd21 Slc25a5
Tbc1d5 Nckap5 Fam117b Klhl23 Pianp Proser1 Scrn1 Akt1s1 Trip6 Klf3 Tyro3 Thap2 Cdhr1 Xkr7 Atpaf1 Nova1 Prmt2 Meis2 Syt4 Gm20517 Abhd5 A230052G05Rik Ppp1r3d Fabp5 Fbxo9
Cenpe Mrpl49 Eef1d Arid3b Kctd18 Alg14 Ttc6 Carns1 Taf4b Gm37240 Pcdh15 Phyhipl Gpr21 Zfand3 Mpp3 Ttc39d Psmb6 Lpp Glul Tbc1d30 Adam5 Tmem232 Rad51ap2 Schip1 Erich5
Psmd2 Phlda1 Abat Sir2l1 Tab2 Zfp78 Yipf5 Stk35 Mfap3l Disp2 Tmem44 Tax1bp3 Slc2a4 Zmat2 Cpeb3 Kcnq4 Tmem181a Aspscr1 Hsp90ab1 Tpcn2 Spata32 Uhrf1 Zfp426 Brwd1 Il3ra
Ptp4a3 Rab34 Zswim7 Plekhm2 Pin4 Ddx27 Mettl2 Nadk2 Foxred2 Kank4 Ano7 Eef1akmt2 Scn1a Phyhd1 Baz2a Prc1 Inppl1 Stradb Dnaja2 Synj2 Tapbp Eftud2 Lpin2 Gdpgp1 Plxna3
Zw10 Asb2 Procr Serp2 Cdkal1 Ppp1r14b Kbtbd2 Rph3al Abhd4 Rnf150 Lrrc38 Ctr9 Ldlrad4 Zfp341 Zfp628 Tnks Uck2 Nthl1 Cops7a Slc22a23 Pakap Cct8 Sh2b3 Klc3 Ntn5
Hsf1 Ncbp3 9130213A22Rik Cdc42ep5 Gm28044 Kat2a Popdc1 Rflna Arhgap32 Zfp597 Gmpr2 Nfam1 Inafm2 Kdr Cep68 Gadd45g Glis1 Dtl Ppp4r3b Otud7a Pcsk7 Ttn Ldoc1 Grik2 Kcne3
Rhpn1 Bdp1 Nr2f6 Tpgs2 Rrp8 Txndc9 Wipf1 Slc45a4 Rgma Eva1c Ddrgk1 Mov10 Zbtb47 Bbox1 Dlx6 Nudcd2 Gas2 Slc2a1 Sort1 Kcnn1 Hsf2 C2cd4a Ankrd22 Cs Cplx2
Foxn2 Psmb1 Polr2h Rpap3 Apex1 Pigo Csgalnact2 Fahd1 L3mbtl2 Herpud1 Dnajc3 Spast Rab36 Txlng Hspa12b Ezh1 F2rl1 Dmpk Psma5 Mrps10 Klhl24 Whamm Hmgcr Atg3 Klhdc4
Zfp715 Mtx1 Mfsd6l Rab40b Pdk1 Wdr74 Cyb561a3 Igkv6-20 Tsr1 B230104I21Rik Slc10a7 Mmp25 Krtap5-20 Irf2bp2 Fkrp Abhd12 Intu Fndc3b Ghr Rdh10 Rnf17 Snap23 Ddx24 Ogdhl Tfg
Polr2b Myadml2 Cnot7 Plpp1 Svop Zfp646 Kif1b Rtca Eif4enif1 Tmem50b Cdnf Lsm8 Patj Lmo2 Doc2a Gap43 Pnkd Phip Dnaaf10 Itsn1 Ctbp2 Bsg Ehf Arl3 Wfdc3
Utp11 Cebpg Ncstn Ddx42 Lztr1 Vps13a Themis2 Senp5 Spg11 AI854703 Kmt5c Plin5 Gm2237 Meox2 Akap17b Pex11g Sspn Krtap14 Ccr6 Eci1 Stk39 H2bc4 Mrpl39 Axin1 Eif2b3
Gripap1 Fut9 Etnk2 Dip2a Col9a3 Cab39 Ugt8a Phf20 Khdrbs3 Cabp7 Eif2b5 Septin10 Zfp64 Wdr5b Osbpl7 Hps3 Scfd1 Zfp974 Or3a1c Snrpa1 Ccdc30 Igsf1 Atp9b Fbxo38 Baz1b
Crot Rnpepl1 Col9a2 Vps35l Pamr1 Trio Bacc1 Taf12 Commd10 Atp13a2 Arhgef25 Naaa Gdpd5 Hs3st6 Smg9 Syngap1 Nalf1 Zfp663 Pacs1 Bloc1s1 Saysd1 Wfikkn1 Ptpn13 Vamp1 Matk
Shisa4 Anks3 Egr4 Pla2g2d Poldip2 Ccdc62 Rell2 Adrm1 Snrpg Lrrn1 Ferry3 Snrpa Mrps34 Zfp58 Rnf138rt1 Sc5d L3mbtl4 Foxh1 Zfp420 Slc6a4 Dsn1 Lats1 Cebpa Caml Ccser2
Ampd2 Zfp292 Usp43 Mb21d2 Trnp1 Cr2 Rilpl1 Ankrd49 Ppp1r18 Ireb2 Cfap69 Il16 Tmem130 Dab1 Srp19 Zwint Tgfbi Pola2 Smap1 Lrrc24 Slc5a6 Mrpl40 Med20 Garre1 Ptgs1
Serbp1 Trim47 Pa2g4 Ppp4r1 Irs1 Ripk2 Efcab12 Fgl2 Gcsh Gtf2b Arhgap6 Ngef Timm9 Emd Slc35d2 Ankrd13d Hmgn1 Hmga1 Dcakd Zdhhc4 Nfkb2 Smtnl2 Slc5a2 Zfp688 Cpz
Cacna2d2 Mtcl3 Kcnk3 Nsmce4a Arhgef1 Gabarapl1 Tyw5 Prr29 Mthfr Arglu1 Ccnjl Polrmt Hnrnpc Arhgap22 Krtap10-23 Tarbp1 Or2t47 Ro60 Wiz Mmp23 Wfdc9 Ilf2 Tmed8 Kit Rai2
Rsbn1 G430095P16Rik Cyth1 Lgi1 Rbm14 Paqr7 Lrrd1 Chpt1 Igsf23 Tnfrsf19 Fbxl21 Ttbk2 Sprtn Derl2 Pmp22 Cenpp Kcnk2 Zfp281 Lig4 Nvl Ssh2 Tspan15 Adrb2 Zfpm1 Tafa4
Zfp810 Ppil1 Tubb2b Zfp703 Erap1 Gas1 Glrx2 Akap10 Nbl1 Pak6 Cdiptos Dbn1 Laptm4a St8sia3 Pms2 Tet3 Pkhd1 Fam171a1 Asns Ppm1f Ube2j1 Kif7 Wrap73 Zfp326 Dbndd2
AU040320 Setdb2 Triobp Actb Tomm22 Bltp1 Ubfd1 Dcun1d5 Pip4k2b Srebf1 Il17ra H1f4 Tmc3 Agl Slc25a4 Rars2 Cacnb3 R3hdm1 Nav3 Fam90a1b Shank3 Brf2 Dvl3 C1ra Aff1
Cox8a Tnrc6c Nme1 Chd2 Samd15 Cfap100 Lin7c Krtap9-20 Atad5 Zfp444 Dmrta1 Slc25a40 Tnfrsf13c Zscan2 Wtip Tmem39a Ufsp2 Zfp593 B4galt7 Acp6 Sct Samd4 Cox10 Sra1 Slc25a16
Armc6 Zbtb1 Epor Fam222b Podxl2 Shmt1 Slc31a1 Pdpr Prdm6 Ube2d2b Abitram Actr6 Hexd Fzd6 Mcrs1 Umod Lypla2 Rhod Gsk3b Zfp384 Spire2 Sh3gl2 Atr Tstd3 Yars2
Bhlha15 Mdk Nckap5l Raver2 Invs Camsap1 Helz Atrx Med27 Dbp Rpl26 Dop1a Rapgef1 Pxk Ifnl2 Sbspon Tiparp Cdk17 Insig1 Dusp18 Tex19.1 Gm20441 Dync2h1 Klhl11 Ap2a1
Sppl2a Tsku Pitpnb Brd4 Dnah7c Atg4d Cdc42se2 Entpd6 Irf2bp1 Pdha1 Atp7b Tmem80 Rph3a Slc16a6 Coq8b Plaa Katna1 Srd5a3 Col12a1 Abcc10 Sox15 Gsg1l Prr18 Acbd6 Epb41l2
Wfdc17 Vcf1 Denr Phf21b Xndc1 Zmat4 Scd4 Adss1 Tor1b Slc15a2 Abi3 Rab30 Pop5 Gm29609 Hoxa1 Far2 Cdh1 Repin1 Rad50 Pmepa1 Larp4b Tpm2 L3mbtl3 Zc3h14 Gpr63
Pacc1 Elp4 Spata6l Agrn Arhgef11 Trp53i11 Ndufb7 Ube2d1 Serpina3f Ccdc13 Man2a1 Zscan12 Rdh13 Atp8a1 Rpe Aph1b Med9 Dhx32 H2-Aa Hgs Arhgap23 Insrr Sgo1 Sgsh Rab11fip2
Sh3yl1 Marchf3 Stam2 Nphs2 Rhbdl3 Ttc21a Dazl Rsad1 Sp7 Lactbl1 Celf4 Zbtb20 Iah1 Gapdhs Susd6 Tfap4 Ubl5 Zfp91 Pcmtd1 Trit1 Plxdc2 Abhd11 Ptprk Ago4 Mknk2
Tcea2 Klhl36 Vps16 Cadm2 Alg6 Dkkl1 Ovol3 D430041D05Rik Cox5b-ps Tmem145 Mypop Kif16b Psmd10 Rnasel Slc9a6 Krtap1-3 Zic3 P2ry12 Washc3 Sdk2 Nol4 4930408O17Rik Mbtps2 Ak6 Sertm1
Pdia2 Frmd6 Wdtc1 Noazfp Tpp2 Gls2 Nup85 Ankrd10 Scmh1 Tsnaxip1 Fuom Snd1 Numa1 Cmss1 Tmem219 Efnb1 Insm2 Oser1 Noxo1 Smarcal1 Snai2 Serhl Asb10 Flna Rbbp8
Ca2 Gstp2 Cracr2a Washc4 Rnf32 Pcdha4b Msantd3 Metap1 Fyn Pvalb Zfp707 Rptor Prdm1 Mtnr1a Igkv9-124 Mkrn3 Etfbkmt Gm2a Pdpn Bri3 Extl1 Nherf1 Degs1 Tjap1 Acad8
Trrap Eef2kmt Sema4d Ap2m1 Taf8 Chdh Atp5f1e Bcl2l13 Bfsp1 Hmgcl Smtn 1700010I14Rik Stil Rpp40 Aph1a Socs3 Tm9sf1 Ccnl2 Scrn2 C2cd5 Krtap9-3 Desi2 Kcnma1 Rab11fip1 Cep97
Eef2k Aldh4a1 Ccne1 Prkaca Mapkap1 Dbnl Crnn Rpl36a Plcd3 Ptch1 Mid1 St6galnac6 Lrrc41 Clip1 Spats2 Sec61a2 Pim3 Sdad1 Catspere2 Map3k8 Mrpl22 Adcy2 Pif1 Usp32 Thap1
Nr5a2 Sox13 Hmbox1 Ywhaq Mrps2 Rnf25 Sucla2 Gm20449 Mto1 Fnip2 Blzf1 Zc3h12b Sh3rf3 Magi3 Atp1a3 Mreg Iglon5 Mtus1 Arl6ip4 Mpv17l Sstr1 Crybg2 Rgl3 Sox12 Ndrg4
Mff Polm Slc20a1 Lrrc15 Erc1 Dhx36 Rap1gap2 Qpctl Txnl4a Mov10l1 Gng10 Rab28 Hoxc10 Trappc2l Lgr4 Slc25a44 Zfp398 Tnrc18 Ptges2 Ermap Zfp536 Sntg1 Msi2 Gstm5 Necab2
Poln Akap9 Pknox1 Zfp687 Aars1 Tmub1 H2ac8 Abcf1 Mbd3 Cdh7 Creb3l4 Jak3 Sirt7 Vinac1 Basp1 Lca5 Rps3a1 Vma12 Fos Akap7 Fhip2a Map3k5 Phlpp1 Dpysl5 Zfp60
Tmem184a Zscan26 Plau Pdzd8 Dctn3 Tmem222 Fam149b Chchd7 Fyb1 Zfp574 Ctnna3 Esco2 Unc13a Dpm3 Prickle2 Slc6a13 Arhgef2 Sesn2 Lipe Tex10 Nutf2 Crabp2 Glt28d2 Relch Zfp799
Pcdhga7 Mnd1 Ddx59 Gas2l3 Pkp4 Pbx2 Atp1b2 Npc2 Fat4 Cxcr4 Jag2 Gabrg1 Dhrs1 Dlgap2 Hemk1 Tap2 Nfatc2 Gtf2ird1 Lysmd4 Jade3 Poldip3 Polr3b Mex3b Gpd2 Sh3rf1
Sec23ip Fblim1 Pls1 Samd14 Rnf14 Snrpd3 Dusp12 Calb1 Nfyc Psd4 H2ac4 Paip2b Fxn Slc33a1 Ecpas Cped1 Adra1b Fads2 Hexim1 Hsp90b1 Efna5 Bclaf3 Cd276 Foxp1 Cd63
Bmal2 Polr3c Prom2 Mpp7 Afdn Anapc10 Wdr53 Slc44a4 Rxrb Arpc5l Atxn1 Sulf1 Nudt2 Kcnip2 Pcbp3 Madd Tefm Tcaf1 Tmem259 Scube1 Nampt Hspa1l Spsb4 Adad1 Slc68a1
Cand1 Tmem185a Trim24 Fam117a Fbxo30 Kctd3 Mettl16 Ubxn8 Whrn Hpn Tnrc6a Chrnb3 Phtf1 Amdhd1 Parp6 Utp14a Rabggtb Slc35a2 Mapk9 Rbm24 Fbxl2 Pdcd5 Stk17b Ubl4a Fundc2
Qng1 Mtmr6 Gchfr Gpatch4 Chrna9 Dnah10 Acsbg1 Farsa Nell2 Plxna1 Hnrnpu Rimbp2 Marcksl1 Abcg2 Atp6v1c2 Srpra Nasp Siah3 Ak7 Son Samd13 Eln Hhip Riok2 Zfp868
Zdhhc23 Prmt8 Aldh1a2 Tmcc3 Fhod3 Mdm2 Ms4a15 Zscan22 Pgr Aasdhppt Tmem150a Efna3 Map4k3 Cdc42ep2 Dok7 Hectd3 Wfikkn2 Efemp1 Gm9776 Skic3 Slc16a3 Sema6c Tspan4 Tmem191 Stoml1
Sgo2 Snai1 Manba Mfap1b Pak1 Gtf2f1 Otop3 Alg9 Ywhae Mknk1 Gm14180 Maip1 Eif3i Bcl6 Krtap9-21 Nme3 Slc39a3 Art4 Smox B3galt2 Gbp9 Uros Heyl Yipf6 Agpat5
Prickle4 Sez6l Cacna1d Actl6a Pus7 Gm8113 Safb Rps27 Msantd2 Ssb Tmcc1 Cfb Kat6b Tdrd7 Mad1l1 Eya1 Rab39a Pigc Rbm22 Tab1 Abce1 Gda Msto1 Armc10 Jade2
Adcy9 Gabrb1 Lzts3 Gucy1b2 Bivm Cd46 Grin3a Mat2b Atp9a Eif3l Zfp282 Tfdp2 Hpcal1 Sdhc Ift56 Zfyve27 Pkd1 Ctsa Pja2 Pitrm1 Zfyve28 Ggnbp1 Ncan Mpp2 Fundc1
Tulp4 Abcf3 Dpy30 Ca9 Eps15l1 Idnk Qtgal Grhl3 Acsl1 Zfp652 Fgd4 Gsdmd Bco1 Vill Syt3 Atp5po Lrrc9 Sh3bp5l H1f0 Zfp879 Gm11175 Ncf2 Palld Naa50 Samd10
Zhx3 Crtac1 Gm10715 Hspa5 Catsperd Nol3 Thop1 Zbtb34 Tent5a Cdr2l Auts2 Ano1 Mok Tmpo Tbc1d1 Sh3bgrl3 Zc3h12d Kcng1 Rnf40 Wdr72 Kiaa0100 Gps1 Ankrd2 Bptf Gpm6b
Gpr162 Map3k7 Marchf4 Inpp1 Morn1 Cldn18 Rida Ttll1 Tmem79 Creld2 Mllt1 Nt5c3 Usp44 Clcn2 Alox12 Ly6g5c Kyat3 Ilf3 Pnpla8 Hjurp Rpl22 Asl Acp2 Prss50 Tti2
Tmem168 Mrps5 Zfp617 Ikzf5 Ceacam10 Fbxo22 Tbx15 Pcyox1 Fam20a Gm21969 Hdac1 Asf1b Rapgef6 Nfs1 Mterf2 Leng9 Tlx2 Akip1 Gpatch11 Arnt Map3k14 Noxa1 Churc1 Cplx1 Rnaset2b
Angpt1 Aknad1 Tsc1 Gnaz Ammecr1l Ttk C1qtnf4 Nup214 Slc1a2 Pigyl Rnf6 Bok Lrrc46 Zfp719 Ccdc136 Ldha Ostm1 Tab3 Slc45a2 Vps37c Abca3 Ttll10 Dok4 Chrne Tbc1d13
Gm3164 Crygn Mrpl41 Slc35d1 Trim3 Mcc Timm29 Mterf4 Rap2a Nip7 Usp53 Zscan25 Akr7a5 Mn1 Gdf6 Tdrd1 Egln2 Asic5 Surf2 Zfp148 Camk2b Zfp942 Dpp7 Srd5a1 Stard3nl
Vars2 Mgrn1 Pdzrn3 Nup133 Bola3 Rnf145 Prkag1 Ugt2b36 Zfhx2 Hivep3 Rabif Fnbp1 Nrde2 Fam120c Id2 Elovl1 Crybg3 Cilk1 Krtap4-24 Trmt112 Ran Tnni2 Uba52 Ap3b1 Exoc2
Cers1 Pah Mphosph6 Mgat4b Cacul1 Cdadc1 Tigd5 Herc2 Eef2 Inhbe Atp6v1e2 Tbx21 Smim12 Pnldc1 Plcl1 Napg Phlpp2 Lbh Fam53a Flrt2 Ap4e1 Dusp14 Rbsn Chkb Stk11ip
Angptl2 Kremen1 Dock5 Mrps18b Nudt7 Tfec Zfp947 Krtap10-31 Ahsa2 Nipa2 Vac14 Tbc1d10b Slc16a11 Slc35d3 Scp2 Sema3f Arhgap1 Cnnm1 Bod1 Mrtfa Cntn6 Tpt1 Zdhhc18 Cdkl3 Mylip
Fbxo33 Zfp951 Prpf39 Plac1 Ucn Fnbp4 Fam168b Pick1 Gp1bb Sdhaf3 Nme5 Nalcn Vwf Map2k7 Dnajc4 Zfp575 Usp1 Syt14 Ecd Bcl2l12 Pacsin1 Cd2 Ndc1 Il27 Rab5a
Zdhhc5 Gm10308 Smurf1 Pemt Irf6 Qrfprl Dhodh Ahctf1 Zfp938 Rnmt Strn3 Tjp1 Nprl2 Tet2 Sdc2 Mast2 Pde1b Tfap2b Brd9 Mast1 Smim10l1 Tzmp1 Nkain2 Cacna1e Pcdha1
Rbms3 Mob3b Orai3 Vav1 Stard3 Chsy1 Relt St6galnac5 Vsnl1 Ttc3 Pgam2 Pex6 Rnf157 Gtf3c3 Wnt7a Mnx1 Rbm15b Spata18 Tada2b Txndc2 Gm12689 Smoc1 Cyfip2 Or2t43 Pym1
Vamp8 Ube2ql1 Lims1 Lbr Lrrc75b Cemip2 Nop10 Rtkn2 Mturn Baalc Emc4 Zdhhc8 Syk E2f6 Kdm5b Phxr2 Tmem62 Traip Zdhhc6 Klhl26 Zfp69 Rps11 Rorc Hmx1 Stn1
Natd1 Depp1 Srcap Gfus Cfap126 Rhoc Sqstm1 Zfp455 Lpin1 Tecr Cds2 Irgq Arhgef19 Rnf115 Ube3d Polr2k Nle1 Chmp2b Tmem220 Prelid3a Psmd12 Mbd5 Ctdp1 Tbl2 Igsf8
Tekt2 Rigi Cmtm4 Cfap91 Syvn1 Mvk Ugdh Trim66 Pcsk1n Coq5 Dnajb1 Kank2 Ss18 Lrrc8d Tcaf2 Cldn1 Lrp11 Nus1 Timp2 Snx11 Bicdl1 Adck5 Camta2 Jakmip1 Stk40
Dock10 Zfp764 Chmp1a Apoo Limk2 Fam13a Gse1 Mical1 Gipc2 Abca5 Nkapd1 Csnk2b Kctd8 Cyp27a1 Zfp580 St3gal5 Ttyh2 Tmem33 Cenpw Eif3a Csf1 Gpr157 Pih1d1 Ric8a Nln
Snrpd2 Cyp2t4 Pabir2 Cfap263 Rnf7 Jun Mtmr10 Fbl Trmt11 Exo1 Tmem54 Bcl2l11 Spata7 Mcm6 Prep Lypd6 Vav3 Mmp14 Anxa11 Hunk Mettl22 Cirbp Eef1a1 Nrsn1 Tbrg4
Fdxacb1 Mysm1 Nlk Lars2 Adam23 Hcn3 Lig1 Serpinb9 Clca2 Spty2d1 Smad4 Tmem87a Cc2d1a Zfp142 Cnot12 Rusc1 Otud1 Hrh1 Cpne5 Becn1 Zmiz2 Casp2 Cfap97d1 Pi4k2a Gpc3
Lrig1 Xpnpep3 Ankef1 Bend7 Cnot10 Igsf9 Strip1 Tubb3 Pla2g15 Ppp1r11 Aacs Ino80 Gpr137c Prkrip1 Nme7 Xpnpep1 Xrn1 Fcor Kbtbd8 Adgra2 Heatr3 Ppp2r1b Hydin Cdc42bpg Dnaaf19
Pds5b Anapc1 Slc19a1 Areg Bcl2l15 Otulin Ankrd13c Ccdc81 Bnipl Cd55b Pkib Srrt Cldn12 Ttc7b Ccno Tmem40 Dtwd1 Rhobtb3 Med31 Golm1 Prelid3b Exosc7 Comtd1 Kcng4 Kifc2
Aktip Arrb1 Sumf1 Acyp2 Isy1 Slc4a8 Nim1k Zfp989 Arfgef1 Plpp2 Gm10718 Nxph3 Sag Dennd5a Tmem126a Ano9 Ltv1 Ldaf1 Tdo2 Tbc1d24 Ccdc25 Cbll1 Kif6 Tigar Mcmbp
Prodh Lrrc40 Bbs9 Luc7l3 Dmxl2 Spc24 9030612E09Rik Gm28043 2310033P09Rik Spock3 Tmem69 Dusp2 Cln8 Heatr1 Nsun5 Dgkq Agbl4 Hint2 Itga3 BC049762 Adamts8 Cdca7l Rexo1 Timm22 Kif24
Slc16a1 Tmx3 Mien1 Stau1 Irag2 Lrp5 Ift46 Eif2d B9d2 Gtf2e1 Kcnh8 Ryr3 Cep55 Arhgef7 Noct Plcb2 Gm28539 Pigt Afg1l Adgra1 Calcoco1 Ttll4 Rpl32 Arl16 Gpr85
Guk1 Itpk1 Rsph9 Ebf2 Casq2 Eci3 Ppp2cb Hltf Zfp609 Trmt1l Hdgf Ier5 Tbcel Tmem47 Wnt4 Pdia5 Sertad1 Fbxl12 Dmc1 Grhl1 Abcb9 Dpm1 Ccdc134 Zfp68 Fgg
Ttc4 Cadm3 Clca3a2 Camk1g Comp Bbs4 Numbl Bhlhe40 Eepd1 Npm1 Csnk1g2 Wdr76 Ccdc68 Nipsnap3b Iqcc Rhbdl1 Tmem63a Polr2a Zbtb35 Fam222a Dcaf10 Kiz Tmem107 Tfb1m R3hdml
Sap30bp Cpe Ccdc112 Mrpl30 Gm43720 Slc25a13 Nuf2 Cd2bp2 Sh2d6 Cstf1 Crmp1 Ppp1r3f Idh1 Yeats2 Cept1 Itgb7 Ubap2 Acad9 Echdc2 Zcchc8 Col4a1 Trappc2 Rps28 Fancb Tmem119
Pkn3 Ppp1cb Aggf1 Cttn Nxph4 Dnajc2 Atp5mc2 Ppp2r5b Sec61g Kbtbd6 Taf7l Ippk Orc5 Scfd2 Cenpx Chrdl1 Nol10 Gas7 Gga2 Ptpn6 Cables2 Katnip Meis3 Dhx40 Slc9d1
Zc3h3 Pou3f1 Snupn Actr1a Pdgfrb Krtap4-1 Rbbp9 Mcoln2 Cfap46 Fip1l1 Nmd3 Ksr1 Rasl2-9 Abtb2 Hmces Crybb3 Slc35b3 Tmem151b Ccn3 Gdi2 Large2 Tlcd2 Grm7 Stx1a Cops8
Umad1 Slc35b4 Syt7 Pgp Smarcd1 Cspg4b Mocs3 Pdcd6ip Akap6 Tgfbr1 Proca1 BC106179 Nme2 Mthfs Bud13 Fh1 Dffb Thsd7a Gm28036 Btbd7 Zfp788 Rnf166 Adpgk Prune2 Cdc5l
Tmem87b Usp2 Hnrnpd Golm2 Lrmda C7 Tm7sf2 Mt2 Iqsec1 Ppp1r21 Gmppb Klf7 H2ac22 Fhit Thyn1 Obsl1 Rbm10 Ginm1 Abcc9 Trafd1 Gstm6 Arfip1 Wdr93 Cdv3 Lca5l
Lemd1 Agtpbp1 Dok2 Slc16a2 Fam81a Tnnt2 Cysrt1 Dlg4 Matn4 Nbeal1 Zdhhc13 Nup210 Nsmce2 Fstl3 Brd8dc Smarcc1 Gtf2h2 Igbp1b Exosc5 Cyc1 Or52h7 Ap1b1 Mtmr3 Nkx3-1 Myo1b
Dmrtc2 Rap1gap Fmn2 Arxes2 Ttc1 Rab8a Tpd52l2 Pm20d1 Trpm3 Zfp275 Pabpc6 Grk5 Abcf2 Cox7a2l Ntng2 Coil Alcam Irf3 Hif3a Xlr3b Aldh18a1 Ankrd16 Vps13d Zfp213 Mib2
Egfl6 Fstl5 Nfkbia Tmem240 Tfam Haus6 Cep128 Dcun1d1 Col1a2 Cic Ccer2 Rtn4 Tpx2 Cstf2 Cog7 Diras2 Rpusd2 Prpf3 Chd3 Esrrg Ero1b Rasgrf2 Tex15 Cd109 Kin
Rin2 Nr4a1 Sacs Anapc5 Mkks Mrpl10 Eif3b Calml3 Senp3 Cog6 Atg2a Anapc15 Gm44503 Grifin Smc3 Tln1 Tor1aip2 Def8 Rps6kb2 Stard7 Dennd2c Inhca Ddb2 Dzip1l Piezo2
Sned1 Phc2 Atp6v0a1 Spp2 Phf10 Bfar Stk38 Tmem121b Slc7a7 Nop56 Dusp10 Hapln1 Lrrtm4 Svep1 Gramd1a Fam91a1 Lama1 Ccdc171 Cox8b Ttpal Gbp11 Kcns1 Ficd Snx32 Stt3a
Usp14 Sall2 Epo Bcl2l1 Ndrg1 Prpsap1 Ccdc185 Nrep Paics Kat14 Gpaa1 Defb21 Rfx2 Siral2 Commd1 Cfap299 Numb Cited2 Vmp1 Rps6kb1 Hoxa7 Pggt1b Taok3 Tekt3 Mtfmt
Eif4b Rfx6 Lin7b Mzt2 Dmkn Rad9a Mapre1 Myl4 Pdp1 Itgbl1 Pstpip1 Dusp11 Arhgef9 Ptms Ociad1 Edil3 Gm42791 Tet1 Ecscr Gm4791 Fanci H3c1 Lcp1 Llgl2 Map3k3
Mtm1 Bag6 Pramel12 Tceal6 1500011B03Rik Alg12 Mcf2l Mcl1 Srgap1 Slc46a1 Ift140 Gm28374 Ncapg Aptx Lrp12 Vcp Nras Atp6v1c1 Rnf114 Trp53i13 Gch1 Dis3l2 Slc7a4 Chrm3 Pcdh19
Il13ra1 Pts Isca2 Ccdc18 Myot Wwtr1 Gtf3a Cfap161 Rps6ka6 Pias1 Ism1 Corin Tgfb1i1 Akap11 Zkscan8 Fbxw11 Maff Vegfd Pygo2 Dnajc27 Rrp15 Atf1 Slc9a1 Spock2 Htra2
Gyg1 Ubxn10 Poc5 Fam240a Thoc1 Rab35 Lhx3 Bdnf Tnnt1 Relb Smim14 Ucma Siah2 Muc3a Ythdf1 Tac1 Lrrtm3 Isoc1 Tmem68 Gclm Cpsf4 Zfp710 Myo1e Vps4a Jdp2
Tmem67 Cep76 Ppp1r37 Bcl11a Mbip Cstdc1 Exoc1 Btnl10 Ikzf4 Bltp3a Tppp3 Hsd17b10 Pou4f1 Scrib Foxj1 Arid4a Gpx1 Ubqln1 Scx F8 Nup153 Fam98a Dnpep Sp100 Tox4
Rnf149 Mia3 Myo15b Elp2 Shcbp1 Arl5c Ugp2 Osmr Lrrk1 Ankrd24 Zfp260 Tmem229a Limch1 Nid2 Ruvbl1 Tmem243 Rab18 Tmem89 Noa1 Cit Amz1 Stx16 Ccdc137 Haus4 Slc6a20a
Acsl3 Wdr83os Cdk20 Ergic2 Rnpc3 Chst2 Cygb Wdr43 Endov Pinlyp Slc19a3 Ctnna2 Egfl7 Tmem140 Zfp35 Atp13a3 Tspan17 Il11 Ntng1 Armcx1 Nr2c2 Sat2 Cisd3 Ephx4 Rnaset2a
Cltb Ess2 Fras1 Tnfrsf13b Fbrsl1 Neurog1 Cdkn2d Tex52 Prr23a2 Aplnr Izumo1r H2ax Rmdn1 Sfxn5 Arid3c Unc5c Ube2c Arb2a Zbtb25 Sdf2 Aanat Tomm6 Smchd1 Nob1 Ier3
Cish Eny2 Col18a1 Dynlt1 Sidt2 Plce1 Zfp386 Evx1 Ttll9 Slc39a10 Lbx1 Nfix Elf3 Bad Mybphl Mta1 Grin2a Strap Srrm1 Efcab7 Shroom3 Sdc3 Rcn2 Hpcal4 Tnfrsf11b
Akirin2 Slc29a1 Gdf1 Zcrb1 Tor3a Ak8 Tcn2 Zfp438 Pou4f3 Cenps Polr1h Rabl6 H2ac6 Gcnt7 Mtco1 E130114P18Rik Dusp15 Selenow Trappc13 Fah Treml4 Mtln Pcdh17 Esco1 Slc22a8
Taf3 Rtkn Ttc14 Septin14 Immp1l Ttc9 Abi1 Pik3ap1 Pphln1 Cxadr Uspl1 Herpud2 Adamdec1 Col11a1 Coa5 Il20rb Pnma8b Siglech Fam89b Pcnx3 Gulp1 Slit2 Slc39a4 Ebpl Cchcr1
Cks2 Mcm8 Mzf1 Arhgap10 Hlx Meig1 Pard6b 2610318N02Rik Ddx41 Gfod1 Opcml Ttll12 Lancl2 Csnk1g1 Pcdh1 Znrf1 Dync2i1 Stard9 Ints13 Snrpb Tgm2 Ift172 Defb30 Atm Brat1
Ddx19b Ppp1r36 Acer2 Fam111a Mbnl3 Dnai1 H2-Q6 Islr2 Psd3 Sycp2 Ebf1 Zfp27 Lrch1 Crtc1 Eeig1 Stab2 Usp48 Sumo1 Hnrnpf Gm15446 Cep72 Prss36 Mertk B4galt5 Fut8
Rad18 Ripor1 Abca17 Slc37a2 E2f2 Tcp11 Prps1l3 Syt11 Cenpl Btaf1 Mtrf1l Clasrp Fstl4 Yif1b Rnd3 Smim13 Axin2 Mthfsl Olfm3 Fosl1 Plin2 Pafah1b3 Prr11 Srp14 Chit1
AI987944 Acox1 Rhcg Xylt1 Hes1 Mrps15 Wasf2 Depdc1b Ccdc71 Slmap Tmem82 Tomm34 Zfp941 Nudt8 Traf3ip3 Npc1 Mrpl51 Iapp Ncam1 Sncaip Fibin Pax3 Fam162a Gm5475 Dlg5
Pigq Gba2 Mdh2 Asb6 Ciapin1 Commd5 Eif2s1 Cap2 Zc3h11a Nxf1 Zfp759 Sf1 Smurf2 Gstp1 Slc66a1 Prkag2 Alg5 Fstl1 Ddx52 Rmnd1 Dusp23 Thbs1 Hmgcs1 Zmym5 Polr2j
Ifi30 Riok3 Ermn Igf2bp2 Rrm2 Slc6a3 Bccip Catip Ift38 Trdmt1 Tex261 Rcn1 Usb1 Lage3 Atg12 Cetn3 Stxbp2 Ildr2 Mob1b Sergef Gm9955 H2ac18 Kbtbd4 Scaf4 Zfp748
Ap5m1 Rcbtb2 Pole3 Tra2b Plaat1 Tuba8 Prdm16 Tbp Morc2a Aarsd1 Arhgef18 Smagp H2bc27 Nkiras1 Apobec1 Rwdd2a Pla2g2f Lsm1 Myo9b Ppic Etv2 Satb1 Tspan5 Sack1d Eef1akmt1
Skic8 Jrkl Dok5 Mcf2 Rps23rg1 Rpf2 Cdk5r2 Tcfl5 Gm21974 Pold3 Washc5 Ankhd1 Abhd14a Cend1 Usp34 Gli1 Gle1 Gjb6 Sox17 Mix23 Bloc1s6 Cops9 Frem1 Acss1 M6pr
Cdan1 Ano8 Cyfip1 Stx7 Hmgn3 Bop1 Cluh Zfp286 Slc35a5 Rgs20 Asb15 Sec24d Mon2 Cfap61 Hook1 Lrrfip1 Ltn1 Serping1 Pnma1 Zfp462 Nars2 Sorcs2 Cactin Rpl5 Alg2
Hvcn1 Ube2w Ndfip2 Trh Abhd8 Brcc3 Psap Nudt19 Jam2 Gal3st3 Irak4 Gbf1 Nup54 Cdkn2aip Ndufa11 Pnma3 Neil2 Kat2b Idh3a Hectd2 Smim29 Stag1 Rac1 Map1s Shox2
Rbfox2 Rb1cc1 Pde1c Mrpl35 Ddx49 Cdc26 Mttp Carhsp1 Kdelr2 Tmppe Slc38a4 Gjb3 Erg28 Fam50b Pdlim2 Lrrc36 U2af1l4 Gtf3c4 Limk1 Apc2 Castor2 Arpc5 Clstn2 Rpl18a Rap1a
Cct5 Sowahb Mcm2 Chpf Slc25a12 Cisd2 Rasa3 Itgb5 Bod1l Ssc4d Nsd2 Cox16 Tpm1 Slx4 Retreg2 Mllt10 Lzts2 Fam171b Orc2 Nrg3 1810049J17Rik Snrnp200 Neto1 H4c1 Ell2
Kcnu1 Bcl9l Gata2 Vwc2 Ppp1r9a Zfp551 Neb Evc2 Osbp Snf8 Supt5 Pacs2 Ndufa7 Nhsl1 Pard6a Cldn3 Upk2 Mmp16 Mtx3 Apbb2 Pop4 Zfp771 Slf2 Or2w3b Reck
Fhdc1 Ifitm2 Cripto Sptbn1 Mrpl3 Anxa4 Arsj Rnps1 Mfsd8 Pnisr Caap1 Rpl27a Ubd Prkag3 Galnt10 Prcc Scnn1g Spag4 Hras Pan3 Porcn Zfp988 Polb Misp3 Smg6
Prmt7 Chmp4b Dynlrb1 Fbxl9 Ext2 Higd1a Elf1 Nudt6 Arl5b Nuak2 Lrp8 Pla2g2c Sdhaf2 Impa1 Abcc2 Lrrc14 Baz1a Spout1 Synm Ppp2r5d Acbd7 Eef1akmt3 Slc12a6 Mrpl32 Kdm5c
Cdc6 Krt7 Rrm2b Gatc Sephs1 Psmg3 Noc3l Prcd Ntpcr Llph Zfp949 Luc7l Acd Crb1 Foxo1 Rmc1 Psmd6 Marveld3 Hbs1l C1rb Clec16a Fem1a Pecr Mob2 Cpt2
Ppargc1b Acss3 Brip1 Daglb Prkd3 Evc Nolc1 Ctc1 Khk 9530068E07Rik Stx2 C2cd2 Gpr156 Ighv1-74 Epcam Nubpl Mlec Itgb1 Pitpna Sstr2 Atg14 Plch1 Klhl34 Apod Lyar
Mif4gd Gpc5 Hccs Sema7a Papola Mrln Homez Slc7a6os Abcc5 Snx1 Srsf4 1700069L16Rik Gm43517 Gpr22 Nipal2 Macf1 Prdm8 Zfp329 Smim20 Morn4 Gmppa Enpp3 Katnal1 Zdhhc14 Dph2
Il17rb Dmrt1 Tdrp Trp53rka Agbl3 Arap3 Rnaseh2c Mvd Arpc1a Baiap3 Npdc1 Erbb3 Selenov Fmn1 Hsf4 Lyset Pitx3 Trgj2 Vrk1 Btbd10 Abca4 Cript Cdc34 Slc25a19 Pgap2
Mynn Secisbp2l Esyt1 Siae Armcx4 Prickle1 Ube2e1 Cdca7 Srsf2 Ahcyl2 Cklf Fgf22 Phlda3 Ntrk2 Dcaf8 Cuta Dyrk2 Wdr95 Arxes1 Reep6 Zfp185 Cbx8 Ror2 Kat8 Tmem235
Setd1a Ifitm7 Slc11a2 Fbxo10 Wnk4 Mars2 Brms1 Ccdc162 Tap1 Zfand2b Prag1 Ect2 Nlrx1 Vasp Ypel5 Brdt Arfgap3 Pigx Rag2 Stub1 Mrpl9 Ptk7 Rhot1 Rdx Nqo2
Celf2 Ccdc82 Mllt3 Rnf11 Med24 Ofd1 Csrnp2 Gli2 Gtpbp2 Gopc Mob3c Ndst4 Gm20422 Plagl2 Otub1 Adamts2 Nop53 Pax2 Dhrs11 Eif1a Tbc1d9b Nbeal2 Pdlim7 Lrp10 Serpine3
Glis3 Camsap2 Mrpl48 Abcb4 Cep170b Galk2 Eloa Zfp960 Cdc50a Hexim2 Btbd2 Ppp1r42 Cdk2ap1 Cdk11b Acbd5 Stau2 Carf Oaz2 Ilkap Nxph2 Ifna12 Zfp593os Erlec1 Zfp7 Zfp950
Hpse Evi5l Wnt11 Atl2 Bche Hcar1 Emc1 Naa40 Dnajc17 C1d Atp6v1g1 Med14 Bcat1 Slco5a1 Myrip Elovl6 Osgepl1 Eda Utp15 Tmtc4 Pik3ca Chordc1 Glrx Nsrp1 Cth
Prkcb Gata3 Tor1aip1 Bag1 Zbtb40 Adgre5 Dpysl3 Fech Smc6 Dpp4 Efhc1 Pxylp1 Fkbp2 Wasl Ptpn3 Hdac9 Pebp1 Abcd3 Spg7 Lsm3 Eefsec Dync1i1 Rwdd3 Fxyd5 Tdrd9
Pced1a Pex11b Bmpr2 Fam110a Adamtsl4 Grin2c Cdh23 Dlec1 Rnf169 Vipas39 Six1 Lin37 Swi5 Tfpi Shisa3 Liat1 Larp7 Cntnap3 Stk32c Art1 Zfyve1 Itprip Gpr45 Nkx6-1 Gbe1
Zfp239 Slc10a4 Stk38l Inpp5e Arhgap42 Ralbp1 Sulf2 Arhgap31 Nuak1 Zfp605 Mast3 Drc1 Dnai4 Ddx43 Bmp1 Coro2a Ppp4r4 Atp5f1b Smcr8 S100a16 Msh3 Mfn2 Pcyt2 Klhl35 Psma6
Tmem161a Ap2s1 Ptpa Dazap1 Tas1r1 Pigg Zfp113 Sh3gl3 Pelo Brme1 Hykk Msrb2 Golgb1 Exoc6b 4930404H24Rik Rnaseh2b Gm10837 Clcn7 Tex12 Pgls Slc2a3 Sh3bgrl2 Rims2 Pde7a Nono
Ogfod1 Aatf Micos10 Spata3 Osr2 Bcl10 Txn2 Fance Utp14b Ints5 Plek Rec114 5730522E02Rik Pvr Atf2 Arhgap44 Suds3 Pid1 Rhof Elf5 Mapkapk5 Atat1 Eme2 Gm266 Nfe2l1
Dbpht2 Esrp2 Mon1b BC024978 Fbxo45 Qser1 Cpeb2 Pcid2 Pjvk P2rx4 Slc25a1 Selenoi Gm10309 Cntnap2 Klhl28 Amer1 Surf4 Ptpn1 Golga3 Ikbke Abca6 Muc1 Map3k12 Syncrip Krtap10-29
Oxr1 Zfp369 Dennd11 Angptl4 Gabra2 Krr1 Tmem70 Esd Slc5a5 Crim1 Rmp64 Usp16 Chrdl2 Tldc2 Spns2 Fen1 Ythdc1 Igf2bp3 Trex1 Gem Sema4g Ppp1r17 Zfp74 Trp53bp1 Lmnb1
Rhoq Wbp4 Zbtb37 Pdcd2l Mgat4c Barx2 Atp1b3 Tomm20l Rmi2 Rbpms Dvl2 Pard3 Psen1 Tmem179b Fank1 Gbp2 Ube2r2 Eif5a2 Zswim3 Myo5b Blvra Mvb12b Abhd18 Eid2 Nf2
Zfp740 Rpl19 Ttc7 Mrpl15 Ccnt1 Fastkd1 Cabin1 Lrwd1 Plp2 Fam50a Alyref2 Wdr13 Wdr91 Kifc5b Synpr 1810062G17Rik Ifitm1 Tprkb Rcn3 Ccdc116 Dcun1d3 Chd8 Ypel1 Henmt1 Or10ak8
Tdrd3 Megf9 Sema3a Septin8 Fut4 Decr2 Taf15 Fitm2 Eef1akmt4 Foxn3 Cadps Krcc1 Maf1 Tspan12 Rabgef1 C1qtnf1 Usp27x Gpr139 Nfatc4 Kcnk4 Snx13 Gm29427 Cmtm5 Copa Trav13n-4
Blvrb Axl Leo1 Myd88 Rab40c Sorcs3 Adck1 Ryr2 Mapk11 Mycbp2 Tgs1 Gm13199 Svil Stx12 Usp35 Ado Wnt5b Chd1 Map2k5 Prpf40b Zfp407 Afap1 Ndufb6 Ogfr Tspan31
Cyp39a1 Prorp Fgd3 Tsc22d3 Nefl Wwp1 Ppp1r35 Ptges3l Nmt2 Dnmt3a Lsamp Shisa7 Xpo1 Kdm2b Kctd13 Avl9 Asap1 Ppip5k1 Bcs1l Cdkl4 Pak4 Mrto4 Akna Capza2 Mapt
Rmnd5a Aif1l Tceanc2 Zmynd8 Tafa2 Ptpn12 Pheta1 Gpatch2 Pls3 Socs7 Lmtk2 Satb2 E030030I06Rik Pin1 Kcnc2 Dll1 Rpa3 Samd12 Nol4l Ccdc152 A430033K04Rik Ubr4 Ctnnd2 Pgf Cmtm8
Slc45a1 Rpia Faap20 Cimap1d Il4 Zfp935 Dlg2 Lama5 Med28 Serinc3 Clcnka Nxn Rnh1 Ccdc9 Rps16 Tomm40l Zfp623 Foxk2 Erbin Zbtb8b Ppm1b Faap100 Kcnab2 Or52z12 Yaf2
Sox5 Cep57l1 Appl2 Snapc4 Ddx21 Igkv7-33 Ppp1r3g Psmc2 Mtfr1l Gucd1 Scara5 Gm20458 Prkcsh Cfap47 Gbx2 Rasgef1c Rnf152 Gemin8 Ascl4 Pkia Ska2 Sycp2l Vhl Baz2b Slc23a4
Snph Pum2 Dixdc1 Gm5464 Ptprz1 Ppm1a Mbd6 Acat3 Kif3b Cda Rarres2 Mbnl2 Hnrnpa3 B4galt3 Bola1 Arhgef37 Mettl13 Trim71 Gars1 Dhrs3 Selenof Alkbh4 Kdm1a Tph2 Ccar1
Gpatch2l Thsd1 Pdhx Sgsm2 Prox1 Zfp563 Akr1e1 Cpsf7 Kcnj8 Surf6 Ormdl2 Spag7 Slc35a1 Pygm Marchf1 Nrg1 Slamf8 Ntan1 Thap3 Setd7 Ip6k2 Brms1l Tbcd Ing2 Slc23a1
Slc68a2 Cbfa2t3 Rbm17 Diaph1 1700018B08Rik Cdc25b Tmem131l Cmklr1 Rap1b Bmpr1b Ddias Ptk2 Mybpc1 St18 Dnajc11 Slc26a5 Bend5 Actr1b Rnf182 St3gal3 Nrn1l Bag5 Cux1 Asxl3 Abhd13
Bcl2l2 Eno2 Eri2 Dpys Bpifb4 Mapre2 Ppp3r1 Thbs4 Stoml2 Pax6 Klf9 Frmd5 Gpr108 Foxs1 Clic1 Crip2 Ndufb3 H2-Ab1 Cdh12 Gm16181 Itga6 Itga9 Gramd1c Atl3 Lctl
Ghitm Nop16 Arhgap12 Tspan14 Cimap1b Usp31 Stom Rnf139 Arhgap26 Rtl5 Cptp Dbil5 Myo1h Rpl18 Zfp963 Rwdd1 Cox5a Znrf3 Lyrm4 Skap2 Cdk19 Rpl38 Or6b3 C1ql3 Kansl1
Supv3l1 Maneal Ndufs5 Mns1 Pbdc1 Morn5 Klf15 Taf6l Sh3bp1 Atad2b Notch3 Tbc1d32 Atpsckmt Ric1 Mthfd2l Raf1 Zbbx Slc37a4 Gapdh Vma22 Gm42669 Slc7a11 Slc6a12 Xkr5 Adrb1
Mast4 Ypel3 Ddx10 L3hypdh Trim2 Spata6 Cask Tcf15 Adap1 Decr1 Gm527 Slc25a18 Mrpl21 Hid1 Clcn3 Fez2 Ppp2r3a Fam163a Kpna3 Osbpl10 Ufm1 Pmm1 Matcap1 Trav1 Babam2
4931422A03Rik Slc5a11 Sec61b Ankrd33b Gfap Uhrf2 Pde12 Ush1g Csnk1a1 Jmjd8 Sdr16c6 Selenot Eri1 Pgpep1l Oxsm Iqck Nkapl Flrt3 Odad1 Agbl2 H1f3 Lmbrd2 Setx Tmem100 Cdc37l1
Slc7a1 Tspoap1 Pkn2 Cycs Kbtbd7 Antkmt Ift20 Tmem238 Cox18 Mettl27 Cacfd1 Mplkip Slain2 Cramp1 Pdzd4 Xpa Stx4a Polr3g Alkbh1 Nhsl2 Pde8b Tubgcp4 Coxfa4 Ly6g6e Runx2
Snx15 Cyth3 Fgf13 Tmem143 Sh2b1 Gen1 Mb Spink4 Lef1 Alg13 Ppard Helq Mettl9 Epb41l1 Mroh4 Or1i2 Mapk1 Pcx Ppp2r1a Atp11c Glt8d1 G3bp1 Epn3 Adam33 Rnase1
Zfp850 Pbld1 Stxbp1 Herc4 Jph3 Daxx Rheb Erp44 Zfp800 Ube2s Zpbp Pcmt1 Camk2g AA474408 Fam120a Sptb Snta1 Tssk3 Acap2 Mcidas Spice1 Lamp1 Nkpd1 Depdc5 Gm49486
Orc6 Etfa Pcdhgc4 Hspe1 Dpf1 Lrrc8b Rps10 Crtc2 Zfp109 Spesp1 Ppp3ca Arpp21 Alg3 Trappc10 Set Dbr1 Msh2 Pgm2l1 Mink1 Prrg3 Las1l Uck1 Pak3 Ppp1ca Dnmt3b
Zfp827 Gucy1b1 Srsf6 Sox9 Tsc2 Erc2 Ltbp1 Map4k4 Ago2 Gstz1 Ero1a Celsr3 Prm2 Supt16 Robo3 Tcirg1 Tkt Aldoa Plekhf2 Sphkap Mxd1 Tmed7 Trib1 Tmem11 Rnf31
Myom3 Rngtt Tlk2 Slc35f5 Srsf1 Tgfbrap1 Serpina3i Rarg Dll3 Fbf1 Ercc4 Galnt18 Clptm1 Mpp4 Nbea Gfpt1 Hnrnph1 Pclaf Pcsk2 Krt13 Pdap1 Arhgap18 Nif3l1 Bpifa5 Rfx4
Arhgap4 Kmt2e Cox4i1 Rbpms2 Gm10719 Mrpl18 Mpz Lrrc47 Nipbl Septin11 9330159F19Rik Ipcef1 Ifi27l2a Tcte2 Vwa2 Gm29394 1700056E22Rik Epn1 Plekha1 Ebf4 Cdk16 Nfya Slc18b1 Hsbp1 Zfp90
